# fucose-1-phosphate guanylyltransferase activity

Organism: Gallus gallus
Source: Gene Ontology annotations
Aspect: molecular function
Evidence codes: IBA biological aspect of ancestor; IEA electronic annotation

Catalysis of the reaction: beta-L-fucose 1-phosphate + GTP + H+ = diphosphate + GDP-beta-L-fucose.

Genes annotated directly (1):
- FPGT (fucose-1-phosphate guanylyltransferase): enables, IBA; IEA

Identifier: GO:0047341
Synonyms: GTP:fucose-1-phosphate guanylyltransferase activity
Parent terms: is a guanylyltransferase activity
